re-entry into mitotic cell cycle
Homo sapiens, Gene Ontology annotations

The resumption of the mitotic cell division cycle by cells that were in a quiescent or other non-dividing state.

Identifier: GO:0000320
Parent terms: is a cell cycle process
Aspect: biological process
Evidence codes: ISS sequence or structural similarity

Genes annotated directly (1):
- MIR199A1 (microRNA 199a-1): involved in, ISS (occurs in cardiac muscle cell)
